Organism: Caenorhabditis elegans
Source: WormBase phenotype annotations

Genes whose perturbation gives this phenotype (16):
- unc-51 (Serine/threonine-protein kinase unc-51): (RNAi) WBPaper00031045
- lgg-3 (Ubiquitin-like protein atg-12): (RNAi) WBPaper00031045
- asp-4 (Aspartic protease 4): (RNAi) WBPaper00031045
- atg-9 (Autophagy-related protein 9): (RNAi) WBPaper00031045
- cpl-1 (Cathepsin L-like): (RNAi) WBPaper00031025
- bec-1 (Beclin homolog): (RNAi) WBPaper00031045
- atg-5 (Autophagy-related protein 5): (RNAi) WBPaper00031045
- R10E11.6 (EF-hand domain-containing protein): (RNAi) WBPaper00031045
- tra-3 (Calpain-5): (RNAi) WBPaper00031025
- atg-7 (Ubiquitin-like modifier-activating enzyme ATG7): (RNAi) WBPaper00031045
- vha-10 (putative V-type proton ATPase subunit G): (RNAi) WBPaper00026649
- clp-1 (Calpain clp-1): (RNAi) WBPaper00031045
- atg-18 (Autophagy-related protein 18): (RNAi) WBPaper00031045
- vha-2 (V-type proton ATPase 16 kDa proteolipid subunit c 3): (RNAi) WBPaper00031045
- mtm-3 (Phosphatidylinositol-3,5-bisphosphate 3-phosphatase MTMR3): (RNAi) WBPaper00041695
- lgg-1 (Protein lgg-1): (RNAi) WBPaper00031045

Further genes annotated to more specific terms (18):
let-23 cyn-1 cnx-1 ced-9 asp-3 sbp-1 pmt-1 crt-1 coq-1 vha-8 dut-1 pnc-1 pcyt-1 tat-1 sacy-1 itr-1 mec-4 mec-6

Phenotype: necrotic cell death variant
Animals exhibit variations in the cell death process that is morphologically characterized by a gain in cell volume (oncosis), swelling of organelles, plasma membrane rupture and subsequent loss of intracellular contents, compared to control.
Identifier: WBPhenotype:0000415
Parent terms: is a cell death variant
Child terms with annotated genes: necrotic cell death increased (9); necrotic cell death decreased (12)
